Organism: Homo sapiens
Source: Harmonizome dataset Pathway Commons Protein-Protein Interactions
Set type: interacting protein
Association: protein-protein associations from low-throughput or high-throughput protein-protein interaction data
Measurement: association by data aggregation

Genes (8):
- TPD52 (tumor protein D52)
- PPP1CA (protein phosphatase 1 catalytic subunit alpha)
- ABCG8 (ATP binding cassette subfamily G member 8)
- TPD52L1 (TPD52 like 1)
- TPD52L2 (TPD52 like 2)
- ELAVL1 (ELAV like RNA binding protein 1)
- HNF4A (hepatocyte nuclear factor 4 alpha)
- ATP4A (ATPase H+/K+ transporting subunit alpha)

Set: MAL2
mal, T-cell differentiation protein 2 (gene/pseudogene). This gene encodes a multispan transmembrane protein belonging to the MAL proteolipid family. The protein is a component of lipid rafts and, in polarized cells, it primarily localizes to endosomal structures beneath the apical membrane. It is required for transcytosis, an intracellular transport pathway used to deliver membrane-bound proteins and exogenous cargos from the basolateral to the apical surface. [provided by RefSeq, Jul 2008] (NCBI Entrez Gene Database, 114569)
Link: http://www.ncbi.nlm.nih.gov/gene/114569
